microRNA set: FAM189A2
Species: Homo sapiens
Database: miEAA, miRTarBase mature

microRNAs (2):
- hsa-miR-192-5p
- hsa-miR-215-5p
